Phenotype: thin ribs
Species: Mus musculus
Database: Mouse Genome Informatics, Mammalian Phenotype annotations of single-gene genotypes
Description: a more slender appearance of the bones forming the bony wall of the chest
Identifier: MP:0004674
Synonyms: gracile ribs
Parent terms: is a abnormal rib morphology

Genes whose perturbation gives this phenotype (9):
- Cacna1s (calcium channel, voltage-dependent, L type, alpha 1S subunit): Cacna1s<mdg>/Cacna1s<mdg> PMID:14300095
- Chsy1 (chondroitin sulfate synthase 1): Chsy1<tm1Lex>/Chsy1<tm1Lex> PMID:22280990
- Col1a1 (collagen, type I, alpha 1): Col1a1<tm1.1Jcm>/Col1a1<+> PMID:10608859
- Flnb (filamin, beta): Flnb<tm1Vshn>/Flnb<tm1Vshn> PMID:17510210
- Foxc1 (forkhead box C1): Foxc1<tm1Blh>/Foxc1<tm1Blh> PMID:9635428
- Postn (periostin, osteoblast specific factor): Postn<tm1Sjc>/Postn<tm1Sjc> PMID:16314533
- Ryr1 (ryanodine receptor 1, skeletal muscle): Ryr1<m1Bei>/Ryr1<m1Bei> PMID:11818962
- Sc5d (sterol-C5-desaturase): Sc5d<tm1Fdp>/Sc5d<tm1Fdp> PMID:12812989
- Trps1 (transcriptional repressor GATA binding 1): Trps1<tm1.1Shiv>/Trps1<tm1.1Shiv> PMID:12446778
